Organism: Homo sapiens
Source: Rat Genome Database disease ontology annotations
Evidence codes: IAGP association of genotype and phenotype

Genes annotated directly (2):
- LMBRD2 (LMBR1 domain containing 2): IAGP from ClinVar PMID:25741868
- MAP2K2 (mitogen-activated protein kinase kinase 2): IAGP from ClinVar PMID:17366577

Disease: Epidermal Cyst
Intradermal or subcutaneous saclike structure, the wall of which is stratified epithelium containing keratohyalin granules.
Identifier: DOID:9005841
Synonyms: EIC; epidermal cysts; Epidermal inclusion cyst; epidermoid cyst; epidermoid cysts; sebaceous cyst
Parent terms: is a Cysts
